positive regulation of TORC2 signaling
Rattus norvegicus, Gene Ontology annotations

Any process that activates or increases the frequency, rate or extent of TORC2 signaling.

Identifier: GO:1904515
Synonyms: positive regulation of TORC2 signal transduction; up regulation of TORC2 signal transduction; up regulation of TORC2 signaling; up-regulation of TORC2 signal transduction; up-regulation of TORC2 signaling; upregulation of TORC2 signal transduction
Parent terms: is a positive regulation of TOR signaling; is a regulation of TORC2 signaling
Regulates: positively regulates TORC2 signaling
Aspect: biological process
Evidence codes: IBA biological aspect of ancestor; IEA electronic annotation; ISO sequence orthology

Genes annotated directly (3):
- Otud5 (OTU deubiquitinase 5): involved in, IBA; ISO
- Tbk1 (TANK-binding kinase 1): involved in, IEA; ISO
- Usp9x (ubiquitin specific peptidase 9, X-linked): involved in, IEA; ISO

Genes annotated directly: involved in, ISO (5):
- Akt1 (AKT serine/threonine kinase 1)
- Ep300 (EP300 lysine acetyltransferase)
- Nckap1l (NCK associated protein 1 like)
- Otud7b (OTU deubiquitinase 7B)
- Sik3 (SIK family kinase 3)
